Organism: Homo sapiens
Source: ChIP-Atlas target genes
Method: ChIP-seq peaks within 1 kb of the transcription start site, averaged over public experiments; at most 1,000 genes are listed

Genes ranked by mean peak score (1000):
PSMD9, HPD, LPIN3, CCDC88C, PPP5D1P, CALM3, SLC39A3, REXO1, FKBP8, ZNF395, ZNF236, SMPD4, MZT2B, SRPK1, NPAS4, SLC8B1, ARID1B, NEK6, TBL3, ABCA7, RUSC2, PDE4A, TRIB1, MTRNR2L8, MTRNR2L2,
RAC2, TTC28, NR2F6, AVEN, GLRX2, ZNF341, FAM133B, IQSEC3, TICAM1, MRI1, CMTM3, NDUFAB1, SGTA, XKR7, IFI30, PKN1, CDCP2, UBIAD1, MPND, TYK2, TIMP1, HSPA4, P4HB, ZNF436, FEZ2,
PSMG2, CEP76, HTR5A, SPMIP8, UBE3C, CPNE7, ABCF1, ARPC1A, VPS26A, ARID4A, TP53INP2, TMEM259, SPATA2, MSI2, MAST3, IL12RB1, NATD1, NHERF2, PPM1B, UBQLN4, UBE2L6, ZNF595, OPLAH, PGP, RPS15,
DOLPP1, SHFL, ZSWIM3, ACOT8, PRKCQ, RSL24D1, WDR74, IFI6, NDUFAF1, GTF3C5, CPLX2, TSLIG1, SLAMF6, RBBP4, BABAM1, ZFP69B, FLNB, CELSR3, RGPD2, RGPD1, ZNF546, NINJ1, CNOT1, KLHL5, FSTL3,
ARRB1, GLRA1, MIIP, CYB5R4, EXOC7, GINS3, L1CAM, STON2, SUMO3, MZT2A, RFC1, RAB37, RAB14, GSN, ZSCAN31, TRAK2, STRADB, SIRT4, POLR3E, BMAL1, AK2, IFT38, KAT6A, UBE2L3, LZTR1,
TMEM242, NME1-NME2, NME1, STX16, CDK5RAP1, UCKL1, PEX3, ADAT2, IPO4, RPL27, RAD50, GMFB, BARHL1, SLC67A1, DTD2, UBE2V1, NUF2, CCDC28A, MRPL40, HIRA, AURKAIP1, ALG8, CRKL, RBBP5, ZFYVE27,
GPRC5B, CCDC88A, MIEF2, FLII, PROSER3, HSPB6, UFD1, CDC45, TOP3B, MTRNR2L9, UPRT, ABCB7, MARCHF2, MTF2, COMMD2, CHGB, PAFAH2, ZBTB14, HPCA, FEM1A, ANGEL1, EEF1G, GTF2H4, EPHA10, CCDC124,
MPV17L2, SSBP1, MED23, POLDIP3, SUMO2, TUT4, COX20, SF3A3, IRF9, CLPX, KPNB1, BACE1, SEC24C, NDUFS7, MYCL, UTP11, TTI2, SMURF2, NOL12, VTA1, NMBR, CBY3, ARRDC2, PPIL2, MAN2A2,
MTIF2, STK35, DSTYK, RANBP2, HNF4A, BTNL10P, CXXC1, SEC24A, EIF2D, MARCHF8, INO80B, DMAP1, CCNC, C19orf53, SNAP25, SCAND1, MOB1B, ANK2, TAF6, MST1, PSMD3, VWDE, PLEKHF2, KANSL3, DDX1,
BAIAP2L2, TSSC4, NEURL2, CTSA, HEMK2, TMEM101, DCP1A, CCDC174, TRMT2A, RANBP1, DNAJB2, DHX16, INTS5, H4C3, SLC45A4, RPL37, TRIP4, WDR36, LEMD2, ABCA3, RBM28, FASTKD1, COX16, FBL, CWC25,
RAB5IF, CCDC107, TBL1X, SLC7A6, PRMT5, H4C12, POLR2J3, VPS29, RAD9B, HMGN4, RNF130, SFPQ, PRAME, PLPP2, MAZ, CCAR2, NDUFS3, KBTBD4, GTF2H2, NUP214, EEF2K, PCSK1N, ZBTB45, SH3BP1, TRIM56,
DPY19L4, MRPL44, DDX18, KLHL20, GP1BB, CDK5RAP2, COMMD3-BMI1, COMMD3, NFE2, TYW2, RPS7, STAT3, INTS12, GSTCD, SKIC2, NELFE, TEDC1, NAGLU, DCAF10, TCERG1, RIN3, GSTA4, DNAJC6, NCOA7, INAVA,
DHX8, BMS1, MRPL34, NUP107, COMMD10, MRPS15, KIFBP, GTF2H2C, CCDC170, FBXL19, GBA1, ADGRB3, SZRD1, LURAP1, CCNL1, CPQ, STRIP1, RMND1, HIKESHI, DCPH1, DYNLT4, BTBD19, ZMPSTE24, WTAP, SOD2,
AP3S2, SLC33A1, SIRT6, IFT56, SNRPB, SURF6, RPP30, TOR1AIP1, KAT5, RAD54L2, SDE2, HM13, IRF2BPL, SRSF6, SLC44A1, EIF1AD, BANF1, MRPL1, SF3B6, PLEKHM3, FAM228B, TJP3, SLX9, C1orf174, SACM1L,
RRP1B, HSF2BP, DYNC2I2, NOL7, DRG2, ATP5MC2, TATDN3, NSL1, MPRIP, UTP3, SNRPE, FGGY, USP30, COMMD1, CCT4, TRUB2, COQ4, H4C15, H4C14, SNF8, TOR1A, THAP7, SKA2, PRR11, MOB4,
RTL10, GNB1L, ZNF888, ZC3HC1, RPS12, TACO1, DNAJC25-GNG10, DNAJC25, CLGN, EIF3F, MAN2C1, AKR1E2, SHMT2, TIGD1, EIF4E2, CPT1A, TBX6, SRRT, ILF3, GTF3C3, CALR3, C19orf44, LHFPL5, SMG8, SMG5,
KNL1, HIRIP3, AHCYL2, METTL3, PRCC, GTF2H2C_2, AAR2, TCEA2, PEDS1-UBE2V1, PEDS1, POLR1H, ING3, TRPC4AP, NPPB, AP3M2, DHX40, TM9SF4, RIPOR3, RSPH3, NADK2, H4C4, C12orf57, POLM, KDM3A, ZNF451,
PPIP5K2, MITD1, GIN1, SNX17, EIF2B4, AP2A2, G6PC3, SFT2D2, OPA1, SEC22B, MMACHC, ECH1, CCDC163, ZNF3, PCNA, MRPL38, CDS2, WDPCP, MDH1, AARS2, BAGE4, BAGE3, BAGE, SMARCA4, DCLRE1B,
AP4B1, USPL1, SCNM1, LYSMD1, HMGB1, CFAP418, VARS1, KDM1A, NDUFV1, MTERF1, ZBTB40, CCZ1B, BANP, DYNC1I2, POLR3B, ZNF649, RPL31, SPG11, SMDT1, PRKCSH, ING4, CSTF1, ODAD3, AURKA, SCYL3,
MRPS23, PSMF1, CREBL2, XPR1, SEC14L1, ZNF74, PPOX, KIF15, KIAA1143, CHMP4B, LSG1, CRADD, C21orf58, ZNF391, WASHC2C, SNRPB2, RALGDS, HPR, CDC73, DHDDS, USP31, TIPRL, COPS8, CFAP20, RHOF,
AP2S1, E2F6, BCAS2, CCAR1, TFPT, PRPF31, RTTN, CALCOCO1, SLFN14, RBM45, BAIAP2, UBR2, TMCO6, NCOA5, USE1, PAXBP1, P2RX6, HES3, HAPLN4, GORASP2, SREBF1, ST3GAL2, WHR1, DXO, ZSCAN12,
USP9X, PTBP1, CNPPD1, TMED1, RBM14-RBM4, RBM14, MAPK8IP2, COIL, TMEM222, TFB1M, SMARCD2, FUT5, PAK1IP1, C6orf52, C3orf86P, SCRT1, LARS1, POLG, RANBP3, STK40, HUS1, H4C11, ZNF484, MAPK1, SGF29,
SRSF4, C17orf75, MRPS34, EME2, TEFM, SCAMP5, SH2B1, RABGGTA, ZNF444, TPR, PRDX3, ODR4, MED18, DPP9, DGCR8, TPRKB, KIF2A, CAMTA1, EDEM2, WDR11, DFFA, SST, PANK4, MTOR, DNAJB12,
STMN3, UBA52, WDR48, SCN11A, NRL, PREPL, MTA3, CAMKMT, KIAA1586, ZNF165, ZCCHC3, PITHD1, CHN2, PPP6R1, RBSN, GOSR2, MAT2A, UNK, SIRT1, PHF12, PALB2, NUDCD1, DCTN5, SRSF3, LUC7L2,
FMC1-LUC7L2, FMC1, EXOC2, SH3GL1, CNPY3, TDRKH, SAYSD1, POMK, UQCC6, FAM149B1, ECD, B3GALNT2, ZCCHC7, TCTN1, MED15, IFTAP, H4C8, COPS7B, YJU2, PPFIA4, CBLL1, TUT1, LRRC37A3, ABCC6, TMCC2,
NTSR2, MRPL58, KDM7A, IPO13, COMMD4, ABHD16A, NBPF1, ETFDH, C4orf46, ADPRHL1, ZNF2, TRMO, DAGLB, PPP6C, RRP15, PUS10, PEX13, MTMR9, IL1R1, VWA7, DDX39B, NDUFAF5, KXD1, KIFC1, ESF1,
RPS26, PPP4R3B, DCAF11, ZSCAN9, OSBPL3, HBQ1, ATL3, ANKRD36, TMEM208, SNAP47, FBXL9P, JMJD4, CPPED1, AP3B2, PET117, KAT14, ZKSCAN2, TDP2, STAM2, PTP4A3, NSUN4, GATAD1, ACOT13, YIPF2, TIMM29,
SRP19, RAX2, NR1H3, CYP4V2, C1orf159, AKR1A1, ACP2, ZBTB35, MFF, GCFC2, TANK, HEATR5A, BRF2, MBTPS2, SLC24A1, INTS14, UNC80, EXOSC3, NFE2L2, CLPB, ZNF140, POLR2M, TSEN15, SLC35F5, MIER1,
MIA2, BNIP3L, LSM2, MRPS14, DDX23, PIP4P1, FBXL18, EPC1, CDK11A, KRR1, CCDC59, RPS20, OGT, NAPEPLD, CARD8, ASB6, SYN1, DRC8, DUS3L, CEP350, TRAPPC3, MRPL53, FBXW2, EIF2B3, C1orf74,
RAB11FIP5, NOP16, HIGD2A, CDC5L, SLC7A6OS, PRMT7, MRPL45, LRRC59, COX7A2, PSMB5, ALG10, RFX1, MTR, MRPL39, ANKRD40, TMA16, MRPL24, DGAT1, CNTRL, C5, MNAT1, METTL9, TOB2, MDM4, SLC35E2A,
LAMP1, EXOSC6, CHFR, PCIF1, SUPT7L, SLC4A1AP, PARP2, MRPL3, DDIT4, FANCD2, NHLRC1, IFRD2, SRFBP1, RIF1, NMNAT1, LZIC, KATNA1, KCNK12, CHMP3, NKIRAS1, DHPS, CDK4, CDK12, STAT1, HSP90AB1,
FGA, SS18L2, SEC22C, ANKRD24, ZNF668, ZNF646, TRAPPC6B, PMS2, FRG1, BRCA1, AIMP2, VGF, TSPAN10, SLC51B, SLC35B4, NPLOC4, NBN, LSM10, AHCY, PSMD5, NUP205, EVI5, TUFM, SLC25A51, PRRG2,
NOSIP, F7, AQR, MRPS33, DNAJC11, ATXN7L2, MXD1, ISG20, WDR4, TRNAU1AP, TIMM13, HSD17B11, ERCC6L2, ZBTB34, PRADC1, PABPN1, DAZAP1, CCT7, ANAPC5, TSNAXIP1, TSC2, THOC5, RANBP10, NTHL1, HEXIM1,
FAAP20, SPRYD4, SMIM12, RPL10A, PRKCE, PPIL3, NIF3L1, LOC110384692, IDH3B, C4B_2, C4B, C4A, TBC1D19, RIMBP3, ATF3, PTPRN, AATF, RABGEF1, NMT1, DCAKD, CHRM4, NFYC, TSLIG3B, CHD4, ATP5MC3,
ALG6, ZNF226, TOMM6, TAF12, SRSF7, NR1H2, WSB1, FLYWCH1, BEGAIN, TM2D2, SMG1, SEPTIN7, MRPL4, ADAM9, ZNF335, TBC1D17, SRSF1, MEMO1, AKT1S1, THRAP3, SLC4A2, HP, ZNF184, TMEM186, TINF2,
DYNLT2, PMM2, MEF2C, GNB2, ERMARD, CALM2, TMEM41A, RPGRIP1L, NUDT13, HAL, FTO, ZCCHC4, KCTD5, INKA2, DDX20, CYREN, SUPV3L1, NRBF2, HPN, FEM1B, WDR24, SLC25A19, GRHL1, BAG6, TMEM170A,
RPL22, RBL1, ACOT7, VSNL1, UQCC1, PIKFYVE, NUFIP2, MDM2, ZNF185, YTHDF2, RPL38, SRGAP2, SNRPC, PLK3, ORMDL3, SLC60A2, KLHL12, RUMY1, TTC14, RELB, NGEF, MTHFD2, GNB1, PPP1R12B, HERC1,
TNPO3, SLC30A6, PKP4, NUP54, ZC3H6, USP4, HNRNPC, UBXN4, SLMAP, PKN2, PGGT1B, ALKBH7, UBE2Q1, SPATC1L, MIA3, ATP2C1, RPTOR, GDAP1L1, DDX42, CCDC47, RPS8, NUP153, FBXL17, CASS4, PLIN5,
LUC7L, CTNNB1, CAP1, PPIH, NSUN5, FUS, EMC8, COX4I1, UBE2E3, SMIM30, FNBP4, EIF4A3, COA7, TMTC3, TIA1, SRSF2, RIMBP3C, RIMBP3B, MFSD11, CYCS, CEP290, CCT8, VPS26C, TRMT61B, RPS13,
COXFA4, MRPL16, LASP1, ITFG2, UBALD2, TMEM181, TLE5, RPS14, LIN54, TTC4, KHSRP, IWS1, HNMT, FBXO38, ZNF524, VDAC2, RPA2, RBM48, PEX1, GPR137, FIZ1, DHRS2, CIROZ, ALG1, ZNF76

Factor: ZKSCAN8 (zinc finger with KRAB and SCAN domains 8)
